Organism: Aspergillus nidulans FGSC A4
Source: Gene Ontology annotations
Aspect: molecular function
Evidence codes: IBA biological aspect of ancestor; IEA electronic annotation

Genes annotated directly (1):
- ANIA_02529 (enoyl-CoA hydratase/isomerase family protein): enables, IBA; IEA

GO term: delta(3,5)-delta(2,4)-dienoyl-CoA isomerase activity
Catalysis of the reaction: a (3E,5Z)-dienoyl-CoA = a (2E,4E)-(5,6-saturated)-dienoyl-CoA.
Identifier: GO:0051750
Synonyms: delta(3,5),delta(2,4)-dienoyl-coenzyme A isomerase activity; delta3,5-delta2,4-dienoyl-CoA isomerase activity
Parent terms: is a intramolecular oxidoreductase activity, transposing C=C bonds
